Organism: Homo sapiens
Source: miEAA, NPInter precursor

microRNAs (4):
hsa-mir-181c, hsa-mir-181d, hsa-mir-206, hsa-mir-411

microRNA set: CTD-2636A23.2
